Organism: Homo sapiens
Source: DISEASES (Jensen lab), knowledge channel; confidence from 1 to 5

Genes annotated directly (1):
- SLC25A20 (solute carrier family 25 member 20): confidence 5, MedlinePlus

Term: carnitine-acylcarnitine translocase deficiency
A lipid metabolism disorder characterized by impaired long-chain fatty acid ozidation resulting in fasting-induced hypoketotic hypoglycemia, hyperammonemia, elevated creatine kinase and transaminases, dicarboxylic aciduria, very low free carnitine and abnormal acylcarnitine profile with marked elevation of the long-chain acylcarnitines that has material basis in homozygous or compound heterozygous mutation in the SLC25A20 gene on chromosome 3p21.31.
Identifier: DOID:0111585
Synonyms: CACTD; CACT Deficiency; Carnitine-Acylcarnitine Carrier Deficiency; SLC25A20-RELATED CONDITION
Parent terms: is a autosomal recessive disease; is a lipid metabolism disorder
